Gene list: nucleosome
Species: Homo sapiens
Database: Harmonizome dataset COMPARTMENTS Text-mining Protein Localization Evidence Scores
Description: A complex comprised of DNA wound around a multisubunit core and associated proteins, which forms the primary packing unit of DNA into higher order structures. (Gene Ontology, GO_0000786)
Set type: cellular component
Association: protein-cellular component associations from automated text-mining of biomedical literature
Measurement: association by text-mining

Genes (351):
H2AC19, H2AC18, H2AC20, H3-3B, H3-3A, H3-7, H4C14, H4C5, H4C2, H4C11, H4C15, H4C4, H4C12, H4C6, H4C1, H4C8, H4C3, H4C9, H4C13, H4C16, H2AB2, H2AB1, H2AC4, H2AC8, H2AZ2,
MACROH2A1, MACROH2A2, H2AC14, H2AJ, H2AC17, H2AC7, H2AC12, H2AC11, SMARCA4, SMARCA2, HMGN1, H2BC1, H2BC26, H2BC5, H2BC9, H2BC18, H2BC4, H2BC7, H2AZ1, HMGN2, CENPA, CHD1, HDAC9, HJURP, SMARCA5,
H3C15, H3C14, H3C13, TOP1, PTMS, KAT2B, HMGN5, SMARCA1, HMGB1, CASP3, HMGB2, H2AX, KAT2A, HDAC1, NFIC, PARP1, NFIX, SETD2, H3-5, HMGB3, SRCAP, SUPT6H, LGALS4, DNASE1, CENPN,
H1-1, TBP, SSRP1, TP53, CENPC, NFIB, NFIA, DNMT3B, CENPT, CHAF1A, CENPS, EP400, RBBP4, MECP2, RPS6KA5, HMGN3, SLBP, HABP2, PRC1, HDAC2, H1-2, NR3C1, DNTT, DNAH8, HNMT,
CENPH, H1-5, GTF3A, H3C6, BANF1, H3C3, H3C10, CREBBP, SMARCB1, MGAM, H3C1, EP300, DNMT3A, DNASE1L3, DNMT1, BAX, KAT5, H1-4, BAZ1A, BAZ1B, H1-10, CTCF, SP6, DOT1L, CD4,
KDM1A, HSPA4, SMARCC1, CBX3, CBX5, HDAC3, XAB2, KAT7, SETD1A, MEAF6, TAF8, BPTF, POLI, PRDM9, SLK, ATRX, ING4, TTF1, MN1, FOS, NTHL1, ARID2, EZH2, H1-3, CENPW,
ANXA5, CENPB, RCOR1, GTF2B, TADA2A, KLF1, POU2F1, CECR2, XPA, ASXL1, STRA13, RCOR2, LIG1, PHF8, HAT1, XPC, ESR1, ARID1A, TIMM8B, NFE2, NF1, CHD4, H3C8, H3C11, H3C2,
H3C7, H3C12, H3C4, PARG, RNF168, DCAF4, RCOR3, CHRAC1, KDM2A, AASDHPPT, FOXA1, PRAMEF10, BDP1, H1-6, NAP1L1, JUN, H2AB3, KBTBD11, JADE3, HP1BP3, HDAC8, SPTB, HDAC5, BRD4, CDKN1A,
ASPH, APCS, BCL2, ELP3, ING1, ATXN7, GTF3C1, BRPF1, DNMT3L, ATM, RNF8, CREB1, WDR5, CHD3, PGR, ME3, TRRAP, CARD17P, USP16, H1-0, AADACL3, NAP1L4, MSL3, YY1, SUV39H1,
EDF1, SBF1, SS18L1, TFF1, TAF3, CASP8, JADE1, PCNA, HLX, PHF10, RAD54B, BRD2, JDP2, RNF20, SETD3, KMT2A, JADE2, CTCFL, PBRM1, BAZ2A, TLE3, WIPF2, CHD6, CASP9, TGFB1,
IFNB1, DFFB, PADI4, EED, ASF1A, KRT19, ING5, PRM2, SUPT5H, SMARCC2, ZBTB32, LIG3, PRSS50, TNF, KDM5C, SMARCAD1, RAD51, YEATS4, BMI1, APOH, COPRS, MKRN3, UNG, RNF169, TAT,
LDB3, CENPL, ALB, CENPQ, NPM3, KAT8, MAP2K5, BRD1, BCL7C, NCOR1, AIFM3, CUX1, MYB, FOXM1, PRM1, H2BW1, BRCA1, SUPT7L, ING3, CARM1, FOXA2, ACTR3B, SIRT1, TLR9, TOP3A,
STK38, MTA1, SPACA5, SET, DDB1, KDM7A, CETN2, SIN3B, SLC38A2, CHD5, DNA2, ASH2L, TAL1, RCC1, DPF3, CDK9, NIPSNAP3B, MORC3, KRT18, AKT1, TNFRSF1B, CETN1, REST, DCAF1, RAD50,
HDAC4, HRAS, GADD45A, SIN3A, CENPU, DDB2, OGA, LRWD1, NCOA1, CRP, SUPT4H1, CDR2, ACTR8, PIR, MAPK7, ATF1, PTPN13, TRAF3, CASP7, HMGCR, IRS1, ZW10, PLAU, SCN10A, CUL3,
MTM1
